Organism: Mus musculus
Source: miEAA, miRWalk GO mature

microRNAs (12):
- mmu-miR-106b-5p
- mmu-miR-124-3p
- mmu-miR-136-5p
- mmu-miR-141-3p
- mmu-miR-149-5p
- mmu-miR-17-5p
- mmu-miR-200b-3p
- mmu-miR-200c-3p
- mmu-miR-20a-5p
- mmu-miR-26a-5p
- mmu-miR-30e-5p
- mmu-miR-324-3p

microRNA set: GO0044445 cytosolic part
